Organism: Gallus gallus
Source: miEAA, miRBase Seed family mature

microRNAs (1):
- gga-miR-7467-3p

microRNA set: ACCACAG
